Organism: Homo sapiens
Source: Enrichr library DepMap CRISPR GeneDependency CellLines 2023
Set type: genes whose CRISPR knockout reduces the fitness of a cancer cell line
Resource: https://depmap.org/

Genes (544):
AQP7, ZSWIM8, TFAP4, CPAMD8, AHCYL1, CNOT7, SETD2, MBTD1, OTUD5, TXNRD1, FMNL1, MUS81, MRE11, SAMD4B, ELOF1, DHX30, UQCRQ, NUP58, MRPL23, NSMCE1, SLC30A7, VPS4A, PHF8, KIF20B, TNPO1,
DICER1, KCTD7, MRPL48, RARS2, LDB1, TEAD1, PIK3R4, GJA3, MRPL20, MRPL16, UTP14A, PCNX3, FERMT2, MAP3K1, MRPL17, HEXIM1, ILK, DOT1L, PDCD2L, NARS2, MYL6, IST1, ZFR, UBR5, GALE,
TPST1, EARS2, GUSB, PDCD6, OR7G3, BTAF1, MRPL47, RNF181, STT3B, RHOA, MCMBP, WAC, DOLPP1, HOXD13, MIX23, KEAP1, UBE2Z, EMC1, COG6, PHGDH, TFB1M, PPP2R2A, TWNK, DIAPH3, EPOP,
EIF2AK4, EMC4, GANAB, QRSL1, RNF168, USP1, FRS2, LCMT1, CDK5RAP3, CCNC, MEN1, FOXM1, EIF3L, CCP110, SMIM7, TAF6L, DNAJB6, POLR1G, MTIF2, GNPNAT1, UQCR10, ZNF792, SEPTIN2, CKS2, CSH2,
MED25, DERL2, LENG1, OST4, SLC35B2, GET1, BIRC2, MYBL2, MED19, MPRIP, RRAGA, HNRNPA3, INTS13, UFC1, INTS14, ZZZ3, VKORC1L1, MYBPHL, IRF2BP2, YEATS2, EEFSEC, ENO1, MLX, HNRNPR, TRAF6,
AUTS2, DOCK7, STK11, HNRNPA1L2, MRPL28, SCRN2, EXT2, ATG3, MED15, GPI, TADA2A, CAND1, GNPTAB, PRXL2A, ZRANB2, SDHAF1, TPM4, PRORP, ACSL3, TMSB10, UBIAD1, ZMIZ1, TSPYL5, MTF1, SLC1A5,
SPTSSA, CEP97, GCN1, SLC35A2, TRIM28, MON2, CFAP410, SPATA31A7, MANF, RXRA, DDX39A, VPS4B, TYW1, RCOR1, RSAD1, USP18, ZNF217, NFKBIB, HSF1, SCAF1, MAP2K3, TUBB4B, DNAJC13, SMIM3, UBA6,
FAM50A, TACC3, DAXX, TLE3, TMEM248, DHODH, CNOT11, KATNB1, SFR1, OR7G2, UBE2G2, PEX1, PARN, OGA, LIG1, ATP23, TLN1, CIMAP3, ATP2B1, EPG5, DYNC1LI1, MED13, UBE2V1, INTS15, WDR44,
VPS16, UMPS, ARPC2, MRPS35, XPR1, DHX29, ORC3, NUTM2A, AKIRIN1, ITGAV, ARID1A, THAP5, RICTOR, FASN, ZFP36L1, UBA5, ACOX1, PSTK, C1D, RPIA, PIK3R2, NFE2L3, BRPF1, PDCD6IP, IPPK,
SCAF8, MRPS6, SCG5, PDS5A, UQCR11, EHMT2, ACACA, RAB7A, IQGAP3, CTRB2, PTPN12, CARM1, INHBE, E2F3, SSBP3, SMS, KCTD10, WDR48, GART, PMM2, NEK1, UBR2, CITED2, HNRNPA2B1, SMARCA4,
ZBTB7A, PTK2, CTDNEP1, MRPS2, CBFB, API5, TSLIG3C, ATRX, HAP1, KAT2A, C1orf122, BAZ1B, ZC3H13, PTAR1, EMSY, TMOD3, MGAT1, PRDM10, PLEKHM1, MPP3, TEAD3, MORC2, TEAD4, CIAO2A, DPH6,
CTAGE1, MAP2K7, MSL1, RSRC2, INTS10, MRPL19, POLR1D, IGLON5, SEPTIN11, TKT, KRABD5, CNN2, AMY2A, MPI, NME2, RUNX2, MRPL40, ARID2, EDC4, JUN, CDK10, HEMK2, ASL, DHX35, KLF16,
PMVK, RNASEH2A, SRRD, SINHCAF, CCDC51, NDE1, COG4, CHD8, MARCHF5, PRRC2A, RB1CC1, STT3A, MED7, TM2D3, TADA1, TM2D2, GATAD2A, IMMT, MCIDAS, MED23, CYB561D1, SEPSECS, METTL1, UXS1, HSP90AB1,
TIMM8A, UGP2, EXT1, MAPKAP1, ITGA4, KRAS, GLRX5, PRAMEF18, EXTL3, CTAGE9, LRCH3, TAFAZZIN, GOT2, UBE2J2, CD44, ELAVL1, LARS2, CNOT9, USE1, MPZL1, HECTD1, LMNA, ATP13A1, GTPBP8, EP300,
C3orf38, MMGT1, DPM3, HSD17B12, PIAS1, MKRN1, SLC2A1, MARCHF9, PPM1J, CDIN1, MAP3K11, SMCHD1, FGFR1OP2, TSEN34, MRPL46, HK2, RMI2, TADA2B, STEEP1, SEPHS2, HSD17B4, ARHGAP11A, PSMG1, LST1, PHF12,
PGP, METTL17, IBA57, OR9G1, HUS1, METTL15, SLC38A2, TRAF2, MRPL22, PRRC2C, VCL, HNRNPA1, CHTF8, SLIRP, BCAP31, TBL1XR1, VPS36, RNF123, GABARAP, KDM5A, MTHFD1, SLC25A26, SSR2, RAB5C, AARS2,
PABIR1, MTX2, MRPS27, FPGS, GPATCH1, PFAS, MRGPRX3, UAP1, CHD1, COASY, COXFA4, COG2, SVBP, BSG, CNOT2, UPK1A, MRPL12, TPRKB, PGM3, TUFM, MEAF6, KDM8, KMT5B, SURF4, VMA21,
NXT1, FLII, CNOT4, RNASEH2C, JTB, ZNF273, COG7, SPCS1, LSM12, WARS2, PNISR, BLTP2, VEZF1, ZNF622, SAFB, DLST, GOLGA8R, HSD17B10, RELA, ANKRD49, OLA1, SGPP1, MRPS7, TM2D1, MPHOSPH8,
CIT, H3C11, ITGB5, AUP1, RAB35, ANKRD52, RAPGEF1, MRPS25, UNC50, PCM1, BCAR3, FARS2, SP2, ZNF687, MAPRE1, FOSL1, TAF13, GTF3C6, DPH2, SLC39A9, PRDX2, ALG8, NCKAP1, DRAP1, TRAF3,
CAD, ALX3, CHTOP, SEPHS1, OR6C6, VPS45, HNRNPD, RPRD1B, ADSS2, ATP5MC1, PSAT1, HARS2, MRPL14, CEPT1, GFM1, XYLT2, B3GAT3, KRTAP4-3, KIDINS220, CYB5B, KIF2A, CERS2, ASPM, C17orf58, SLC4A7,
ALG6, TIAL1, GSTM4, RTRAF, PRUNE1, TIPARP, TRAPPC14, CIRSR, EIF5AL1, OR4C46, UBAP2L, CHKA, PPP6C, FGFR1, XRCC2, HIKESHI, POLG, MAPK14, ZFC3H1, MARCHF6, TAF5L, JMJD6, IMPDH2, NFKBIE, OR8I2,
VPS52, ATG9A, B3GALT6, NDUFA13, ZNF593, ZC3H10, COX6B1, RANBP1, CRK, PDZK1, FAF2, ATIC, LIN54, MYD88, VGLL3, TRMT61A, COG5, VPS54, MATR3

Gene list: UM-UC-13
